Organism: Schizosaccharomyces pombe
Source: PomBase single-locus phenotype annotations

Genes whose perturbation gives this phenotype (38):
- yaf9 (NuA4 and Swr1 complex YEATS family subunit Yaf9): yaf9delta (deletion, cell growth assay) PMID:32896087
- aga1 (glutamate N-acetyltransferase): aga1delta (deletion, cell growth assay) PMID:32896087
- pos5 (NADH kinase Pos5): pos5delta (deletion, cell growth assay) PMID:41926382; pos5delta (deletion, cell growth assay) PMID:32896087
- maa1 (aspartate aminotransferase Maa1): maa1delta (deletion, cell growth assay) PMID:32896087
- atp10 (F1-F0 ATPase assembly protein): atp10delta (deletion, cell growth assay) PMID:32896087
- rxt2 (Clr6 and Rpd3L histone deacetylase complex subunit Rxt2): rxt2delta (deletion, cell growth assay) PMID:32896087
- mss1 (GTPase mss1): mss1delta (deletion, cell growth assay) PMID:32896087
- trx2 (thioredoxin Trx2): trx2delta (deletion, cell growth assay) PMID:32896087
- arg11 (N-acetyl-gamma-glutamyl-phosphate reductase/acetylglutamate kinase): arg11delta (deletion, cell growth assay) PMID:32896087
- SPOM_SPBC365.16 (uncharacterized protein): SPBC365.16delta (deletion, cell growth assay) PMID:32896087
- SPOM_SPAC27E2.01 (glycosyl hydrolase family 13 protein): SPAC27E2.01delta (deletion, cell growth assay) PMID:32896087
- arg1 (acetylornithine aminotransferase): arg1-1 (unknown, Not assayed or wild type, cell growth assay) PMID:17622533; arg1- (unknown, Not assayed or wild type, cell growth assay) PMID:17248775; arg1delta (deletion, cell growth assay) PMID:20435771; 2 more
- mpa1 (protein Mpa1): mpa1delta (deletion, cell growth assay) PMID:32896087
- arg5 (arginine specific carbamoyl-phosphate synthase subunit Arg5): arg5- (unknown, Not assayed or wild type, cell growth assay) PMID:17248775; arg5delta (deletion, cell growth assay) PMID:32896087
- lat1 (dihydrolipoamide S-acetyltransferase E2 Lat1): lat1delta (deletion, cell growth assay) PMID:32896087
- arg12 (argininosuccinate synthase): arg12delta (deletion, cell growth assay) PMID:32896087
- cbp3 (ubiquinol cytochrome-c reductase assembly protein Cbp3): cbp3delta (deletion, cell growth assay) PMID:32896087
- leu5 (coenzyme A transporter): leu5delta (deletion, cell growth assay) PMID:32896087
- arg3 (ornithine carbamoyltransferase Arg3): arg3delta (deletion, cell growth assay) PMID:32896087; arg3- (unknown, Not assayed or wild type, cell growth assay) PMID:7784193; arg3- (unknown, Not assayed or wild type, cell growth assay) PMID:17248775
- arg4 (arginine specific carbamoyl-phosphate synthase Arg4): arg4delta (deletion, cell growth assay) PMID:32896087; arg4- (unknown, Not assayed or wild type, cell growth assay) PMID:17248775
- lin1 (U5 snRNP complex subunit LIN1): lin1delta (deletion, cell growth assay) PMID:32896087
- atp17 (F0-ATPase subunit F): atp17delta (deletion, cell growth assay) PMID:32896087
- pro2 (glutamate 5-kinase): pro2delta (deletion, cell growth assay) PMID:32896087
- atp1 (F1F0 ATP synthase subunit alpha): atp1delta (deletion, cell growth assay) PMID:32896087
- atd1 (aldehyde dehydrogenase): atd1delta (deletion, cell growth assay) PMID:32896087
- pdb1 (pyruvate dehydrogenase e1 component beta subunit Pdb1): agg1-45 (unknown, Not assayed or wild type, cell growth assay) PMID:7828917
- arg6 (acetylglutamate synthase Arg6): arg6- (unknown, Not assayed or wild type, cell growth assay) PMID:17248775; arg6delta (deletion, cell growth assay) PMID:32896087
- SPOM_SPAC227.17C (uncharacterized protein): rea1delta (deletion, cell growth assay) PMID:32896087
- atp12 (F1-ATPase chaperone Atp12): atp12delta (deletion, cell growth assay) PMID:32896087
- vas2 (AP-1 complex subunit sigma): vas2delta (deletion, cell growth assay) PMID:32896087
- cap1 (adenylyl cyclase-associated protein Cap1): cap1delta (deletion, cell growth assay) PMID:32896087
- arg41 (argininosuccinate lyase): arg41delta (deletion, cell growth assay) PMID:32896087
- ppr7 (PPR repeat-containing protein Ppr7): ppr7delta (deletion, cell growth assay) PMID:32896087
- tho3 (THO complex subunit Tho3): tho3delta (deletion, cell growth assay) PMID:32896087
- cbp8 (protein Cbp8): cbp8delta (deletion, cell growth assay) PMID:32896087
- idh1 (isocitrate dehydrogenase (NAD(+)) Idh1): idh1delta (deletion, cell growth assay) PMID:32896087
- ppr8 (PPR repeat-containing protein Ppr8): ppr8delta (deletion, cell growth assay) PMID:32896087
- fil1 (zf-GATA type transcription factor): fil1delta (deletion, cell growth assay) PMID:32896087

Phenotype: growth auxotrophic for arginine
Auxotrophy in which a cell is unable to synthesize arginine, and therefore requires arginine in the medium for vegetative cell growth.
Identifier: FYPO:0000035
Synonyms: arginine auxotrophy; growth auxotrophic for arginine during vegetative growth
Parent terms: is a auxotrophy
Child terms with annotated genes: growth auxotrophic for arginine and cysteine (1)
